NR2F2-AS1 (Homo sapiens): relations recorded in curated interaction databases

NR2F2-AS1 interacts with DDX39A (BioGRID) [PMID 32393512].